Transcription factor: ZBTB14 (zinc finger and BTB domain containing 14)
Species: Homo sapiens
Database: ChEA3 tissue library, cervix
Content: genes co-expressed with the factor in samples of this tissue

Co-expressed genes (300):
MBLAC2, ZNF180, PDIK1L, DORIP1, TADA1, ASTE1, RDH14, RNF139, ZNF112, PDCD2, DCLRE1A, RP11-564D11.3, ZNF510, BBS10, KLHDC2, SLC35G1, SMARCAD1, SPATA7, PLPP6, ASB7, SPIN2B, DMRTA1, ETAA1, DIMT1, CCDC43,
GPAM, SMYD2, RP11-210N13.1, URI1, CNTF, ZNF189, AUNIP, ZNF572, CHIC1, GNPDA2, ZNF398, WDCP, THAP12, AMACR, ZNF607, TAF5, RMP64, AP3M2, HNRNPR, MTNAP1, MAP3K7, POC5, LRIG3, METTL4, RBM45,
DUS4L, PGBD1, FASTKD3, LRRC46, GUF1, DHX15, CRLS1, ACTR8, ZFP62, CRYZP1, STARD7, ZNF184, MINPP1, PRPSAP2, ACTR5, MTRR, XPOT, USP47, RABEP1, C10orf88, TXNRD3, ZKSCAN4, HMGN1, RFC3, ACTRT3,
UBA5, PPP1R3D, XPA, NTAN1P2, CCZ1, MSH3, AGGF1, SACS, TRUB1, RYK, ZNF770, ZNF18, WDR3, ECPAS, RAET1K, HACD3, ZNF41, NIPA1, NSMCE4A, ZXDA, DNAJC19, UFL1, TTC12, DNM1L, HNRNPLL,
HSP90B2P, ZBED8, ZSCAN21, PABIR1, RFC4, RHOT1, PHOSPHO2, SS18, SLC10A5, KLHL12, BRD7, MCMBP, HEATR1, CAND1, PRDM4, POGK, ORC5, DDX20, CCDC87, ZFP91, SLC25A12, ARL5A, EBAG9, WDSUB1, WDR75,
RP11-777B9.1, POLE2, NCBP1, CASD1, PPM1A, ZBTB33, TMTC4, TP53RK, POLR1B, ZNF45, BRS3, HMG20A, KTN1, TMEM243, ZNF239, ZNF248, TVP23C-CDRT4, SRPRB, TRIT1, GOLGA5, TOPBP1, MED23, MKRN2, NUP107, TSEN15,
PARS2, ZNF181, ZNF33B, CEBPG, TMEM237, NOL11, CHST10, ZHX1, ARHGAP42, INTS10, NIPA2, RP11-192M23.1, RLIG1, TPP2, TOR1A, ZNF202, NAE1, TM9SF3, ZNF300, HECTD1, FAM185BP, SLC10A7, CUZD1, PPP1CC, INTS14,
AVEN, FEM1B, FRAT1, PRIMPOL, NFYA, ZDHHC16, ABCB10, DHX40, CEP120, VANGL1, TSR1, AK3P3, ZMPSTE24, DHX9, RP11-62C3.8, PSIP1, MIOS, RP11-111K18.1, TMX2P1, ZNF30, SLC25A46, CBX3, ZSCAN12, LSG1, NFXL1,
MFSD8, KLHL10, PRIM1, SNX13, TRMT61B, WDR36, GOPC, CEP170P1, KCTD3, DESI2, MINDY3, CTC-422A18.2, TMEM39A, RFK, FIGNL1, POT1, ZNF146, TAF2, ZW10, MRPS30, ALG2, PHF14, ANO6, MTFR1, HOMEZ,
BUB3, ANKRA2, NPM1P9, GNL3, LDAH, TWF1, EIF4A1, PHF3, RRAGB, HSF2, EFCAB7, AKAP10, AC004967.7, DCAF13P3, IPO11, SLC18B1, MLH3, ZNF678, COPB2, ZNF227, SLC16A1, COX11, DHX32, RANBP6, TRIM23,
ANAPC4, DNAJC25, GLT8D1, OPA1, RP11-278C7.1, PEX7, MTREX, CNOT11, ZNF740, SRSF1, MTERF3, RP11-114F3.5, WAPL, ICE1, MFN1, SMC3, RP11-573M3.3, DERL1, MSANTD4, RNF214, UMPS, DDX31, ZSCAN29, SYBU, BAG2,
VAPA, SLC9A6, PSMA6P2, CLNS1A, PPAT, PRMT3, PUS7, RAB3GAP2, BTBD1, NUP205, SLC44A3, FAM24B, WDR35, MKS1, DDX1, YARS2, TMEM117, AHCTF1, NOL8, BTBD10P2, NCBP2, ASB14, SLC35B4, PRPF39, POFUT3
